Gene list: HP_ABNORMAL_GREATER_SCIATIC_NOTCH_MORPHOLOGY
Species: Homo sapiens
Database: MSigDB 2026.2.Hs, Human Phenotype Ontology
Description: Abnormal greater sciatic notch morphology. An abnormality of the sacrosciatic notch, i.e., the deep indentation in the posterior border of the hip bone at the point of union of the ilium and ischium. [https://orcid.org/0000-0002-0736-9199]
Exact source: HP:0010456

Members (22):
- DNAJC21 (DnaJ heat shock protein family (Hsp40) member C21)
- GPX4 (glutathione peroxidase 4)
- SBDS (SBDS ribosome maturation factor)
- FGFR3 (fibroblast growth factor receptor 3)
- EXTL3 (exostosin like glycosyltransferase 3)
- BNIP1 (BCL2 interacting protein 1)
- GSC (goosecoid homeobox)
- GPC3 (glypican 3)
- CEP120 (centrosomal protein 120)
- INTU (inturned planar cell polarity protein)
- DDRGK1 (DDRGK domain containing 1)
- COL2A1 (collagen type II alpha 1 chain)
- COL11A1 (collagen type XI alpha 1 chain)
- CFAP410 (cilia and flagella associated protein 410)
- MATN3 (matrilin 3)
- DYM (dymeclin)
- SRP54 (signal recognition particle 54)
- SLC26A2 (solute carrier family 26 member 2)
- TRPV4 (transient receptor potential cation channel subfamily V member 4)
- PCYT1A (phosphate cytidylyltransferase 1A, choline)
- GUSB (glucuronidase beta)
- ALG9 (ALG9 alpha-1,2-mannosyltransferase)
